# abnormal tongue muscle morphology

Organism: Mus musculus
Source: Mouse Genome Informatics, Mammalian Phenotype annotations of single-gene genotypes

any structural anomaly of the muscular portion of the tongue

Genes whose perturbation gives this phenotype (12):
- Dlx5 (distal-less homeobox 5): Dlx5<tm1Jlr>/Dlx5<tm1Jlr> PMID:10433912
- Stac3 (SH3 and cysteine rich domain 3): Stac3<tm1a(KOMP)Wtsi>/Stac3<tm1a(KOMP)Wtsi> PMID:23818578
- Met (met proto-oncogene, receptor tyrosine kinase): Met<tm1Cpo>/Met<tm1Cpo> PMID:8898205
- Edn1 (endothelin 1): Edn1<tm1Utj>/Edn1<tm1Utj> PMID:8152482
- Capn6 (calpain 6): Capn6<tm1Hiso>/Capn6<tm1Hiso> PMID:23935533
- Hoxa3 (homeobox A3): Hoxa3<tm1Mrc>/Hoxa3<tm1Mrc> PMID:1673020
- Pomgnt1 (protein O-linked mannose beta 1,2-N-acetylglucosaminyltransferase): Pomgnt1<Gt(OST179231)Lex>/Pomgnt1<Gt(OST179231)Lex> PMID:16458488
- Dpp9 (dipeptidylpeptidase 9): Dpp9<tm1.1Npa>/Dpp9<tm1.1Npa> PMID:28887018
- Cacna1s (calcium channel, voltage-dependent, L type, alpha 1S subunit): Cacna1s<mdg>/Cacna1s<mdg> PMID:14300096
- Hnrnpa1 (heterogeneous nuclear ribonucleoprotein A1): Hnrnpa1<tm1.1Cyf>/Hnrnpa1<tm1.1Cyf> PMID:28077597
- Pax3 (paired box 3): Pax3<tm1(FOXO1A)Gcg>/Pax3<+> PMID:12242297
- Hoxa2 (homeobox A2): Hoxa2<tm1Mrc>/Hoxa2<tm1Mrc> PMID:10529419; Hoxa2<tm1(tetO)Mllo>/Hoxa2<tm1(tetO)Mllo> PMID:11578867; Hoxa2<tm1(tetO)Mllo>/Hoxa2<tm1Grid> PMID:11578867

Further genes annotated to more specific terms (3):
- Gab1 (growth factor receptor bound protein 2-associated protein 1)
- Gsc (goosecoid homeobox)
- Six1 (sine oculis-related homeobox 1)

Identifier: MP:0004136
Synonyms: abnormal lingual muscle morphology
Parent terms: is a abnormal skeletal muscle morphology; is a abnormal tongue morphology
Child terms with annotated genes: abnormal intrinsic tongue muscle morphology (4); abnormal extrinsic tongue muscle morphology (3); tongue muscle hypoplasia (1)
